GO term: nicotinate-nucleotide diphosphorylase (carboxylating) activity
Species: Escherichia coli K-12
Database: Gene Ontology annotations
Description: Catalysis of the reaction: CO2 + diphosphate + nicotinate D-ribonucleotide = 5-phospho-alpha-D-ribose 1-diphosphate + 2 H+ + quinolinate.
Identifier: GO:0004514
Synonyms: nicotinate-nucleotide pyrophosphorylase (carboxylating) activity
Parent terms: is a pentosyltransferase activity
Aspect: molecular function
Evidence codes: IBA biological aspect of ancestor; IDA direct assay; IEA electronic annotation

Genes annotated directly (1):
- nadC (quinolinate phosphoribosyltransferase (decarboxylating)): enables, IDA PMID:8561507; IEA; IBA
